Organism: Mus musculus (genes given as human orthologs)
Source: Harmonizome dataset MPO Gene-Phenotype Associations
Set type: phenotype
Association: gene-phenotype associations from phenotyping studies of knockout mice
Measurement: association by various assays depending on phenotype

Genes (29):
- PIK3CB (phosphatidylinositol-4,5-bisphosphate 3-kinase catalytic subunit beta)
- MEN1 (menin 1)
- SOX9 (SRY-box transcription factor 9)
- LEPR (leptin receptor)
- SCG5 (secretogranin V)
- GDF11 (growth differentiation factor 11)
- PPARG (peroxisome proliferator activated receptor gamma)
- PGR (progesterone receptor)
- ANXA7 (annexin A7)
- RIMS2 (regulating synaptic membrane exocytosis 2)
- ALMS1 (ALMS1 centrosome and basal body associated protein)
- SLC2A4 (solute carrier family 2 member 4)
- PAX2 (paired box 2)
- LIPE (lipase E, hormone sensitive type)
- SH2B1 (SH2B adaptor protein 1)
- LEP (leptin)
- EHD4 (EH domain containing 4)
- PRKCI (protein kinase C iota)
- THBS1 (thrombospondin 1)
- TNK1 (tyrosine kinase non receptor 1)
- CPE (carboxypeptidase E)
- CCDC80 (coiled-coil domain containing 80)
- BRD2 (bromodomain containing 2)
- TOP3B (DNA topoisomerase III beta)
- RAPGEF3 (Rap guanine nucleotide exchange factor 3)
- PDPK1 (3-phosphoinositide dependent protein kinase 1)
- ATXN2 (ataxin 2)
- INVS (inversin)
- GCGR (glucagon receptor)

Gene list: pancreatic islet hyperplasia
overdevelopment or increased size of the clusters of hormone-producing cells that are scattered throughout the pancreas, usually due an increased number of cells (Mammalian Phenotype Ontology, MP_0005491)
Link: http://www.informatics.jax.org/searches/Phat.cgi?id=MP:0005491
